Relations of Homo sapiens HECTD1 in MSigDB transcription factor motif sets, through Pathway Commons

HECTD1 has its expression controlled by AHR; GTF3A; HNF1A; LEF1; MAZ; NF1; RFX1; TAL1; TCF3; TCF4; TFCP2.